Neutrophil degranulation
Homo sapiens, Harmonizome dataset Reactome Pathways 2024

The regulated exocytosis of secretory granules containing preformed mediators such as proteases, lipases, and inflammatory mediators by a neutrophil. (Gene Ontology, GO_0043312)

Link: https://reactome.org/PathwayBrowser/#/R-HSA-6798695
Set type: pathway
Association: protein-pathway associations from curated pathways
Measurement: association by literature curation

Genes (478):
JUP, MMP9, ADAM8, GLIPR1, RHOG, CPNE1, PRSS2, BIN2, PSMD7, PSMC3, NDUFC2, PA2G4, MGAM, ATP8A1, AP1M1, CSTB, C3, DSP, NBEAL2, COTL1, GCA, ANPEP, IQGAP2, GPR84, EPX,
FOLR3, CTSC, RETN, RNASE3, TIMP2, NPC2, S100A9, EEF1A1, CAT, SERPINB6, GYG1, PKM, CNN2, CRISPLD2, TCN1, DDX3X, KCMF1, CMTM6, PTPRJ, CCT2, PYGL, SVIP, SRP14, PGAM1, NFASC,
AGL, ATP6V0C, MME, SPTAN1, HPSE, TCIRG1, PLAC8, FTL, LRG1, PSMD14, CTSA, UNC13D, NIT2, ARHGAP9, FCER1G, RAB3D, PECAM1, TMBIM1, LCN2, HSP90AA1, APRT, STBD1, DERA, COMMD9, RHOA,
ATAD3B, PLAU, SLCO4C1, SLC2A5, FCGR2A, BST1, FUCA1, HSP90AB1, GOLGA7, A1BG, HUWE1, AGPAT2, CAPN1, NME2, ATP8B4, CD55, MIF, SLC2A3, SURF4, SLC11A1, AGA, FCGR3B, C5AR1, TARM1, PSMD2,
CTSB, ARSA, HP, PADI2, ADGRE5, CTSS, RHOF, GUSB, LILRA3, PNP, LAMTOR2, OLFM4, S100A12, LILRB3, KRT1, PGRMC1, C1orf35, PRG3, CTSG, ADA2, CDC50A, VCP, EEF2, FRK, RAB27A,
HVCN1, GSTP1, OLR1, ORM2, PSMD13, B4GALT1, HSPA1A, PSMD11, CXCR2, CYBA, RAB9B, TMEM179B, CLEC12A, SIGLEC5, BRI3, ILF2, RAB10, HEXB, CYSTM1, B2M, TOM1, PRCP, PLAUR, CREG1, HGSNAT,
SIGLEC14, LPCAT1, PLEKHO2, TMT1A, PYCARD, FTH1, NHLRC3, ANO6, RAC1, ALDOC, FAF2, TOLLIP, NFKB1, PSEN1, CEACAM1, ITGB2, ARHGAP45, CSNK2B, PSMB7, RAB14, TNFRSF1B, GLA, CLEC4C, SNAP25, ELANE,
TMEM63A, SERPINB3, SCAMP1, DNAJC3, COMMD3, PPBP, RAB37, SDCBP, PTPRC, GMFG, AHSG, DEFA4, GGH, CST3, IMPDH2, PRG2, CTSH, MMP25, PRKCD, RNASE2, MAPK1, ARSB, HLA-B, GPI, GAA,
RAB7A, IRAG2, XRCC5, CTSD, FABP5, ARPC5, SIRPA, DYNC1LI1, DNASE1L1, GM2A, ITGAV, RAB4B, MNDA, RAB44, LAMTOR3, PSMA5, MPO, ACTR2, PGM2, CD300A, CD14, SNAP23, CTSZ, ALAD, DSG1,
FPR2, PSMD6, MAGT1, PDXK, TRAPPC1, SERPINB1, DOK3, PPIE, CHIT1, XRCC6, RAB18, ARMC8, ACTR10, ARL8A, VAMP8, ORMDL3, RAP1A, CHRNB4, S100A11, STK11IP, GALNS, HK3, NFAM1, C3AR1, HSPA1B,
DGAT1, MGST1, MMP8, RAB31, STOM, NEU1, S100A7, SELL, SLC44A2, PKP1, PSAP, OSCAR, RAB5B, NCKAP1L, ATP11B, IQGAP1, IST1, DNAJC13, PSMD12, PTGES2, S100P, HBB, CRISP3, CD47, SLC27A2,
DYNLT1, PDAP1, TRPM2, PGM1, ADGRG3, HMGB1, IDH1, CD68, VCL, SERPINB10, CD177, C6orf120, DPP7, PSMD1, GLB1, HSPA8, TUBB4B, FCAR, PSMB1, LAIR1, AZU1, CYB5R3, PTPRN2, CAND1, CD36,
ABCA13, BST2, PSMA2, BPI, ORM1, PTX3, CXCR1, CPPED1, NRAS, CLEC5A, LAMTOR1, HRNR, ENPP4, CRACR2A, CEACAM6, STK10, CEACAM3, KPNB1, TTR, RAP1B, ADAM10, GRN, ALDH3B1, DOCK2, PYGB,
DIAPH1, MOSPD2, FCN1, PRSS3, ANXA2, ERP44, ATP6AP2, LGALS3, ALOX5, ATP11A, ADGRE3, SYNGR1, TLR2, CHI3L1, COPB1, STING1, FPR1, ITGAX, DYNLL1, HEBP2, ATP6V0A1, DSC1, CD63, CPNE3, VPS35L,
ITGAL, APAF1, ITGAM, PSMC2, SLC15A4, RAB5C, TMC6, ATG7, DNAJC5, CFD, CAB39, CXCL1, PAFAH1B2, SIGLEC9, PTPN6, CD93, TUBB, CR1, TXNDC5, TYROBP, NCSTN, PIGR, AMPD3, HSPA6, TSPAN14,
VNN1, PRDX6, CANT1, FLG2, ARG1, UBR4, RAP2C, APEH, MAN2B1, CDA, MCEMP1, RAB6A, SNAP29, ROCK1, HLA-C, ATP6V1D, LYZ, PLD1, PRDX4, TBC1D10C, YPEL5, NAPRT, ACAA1, PFKL, DYNC1H1,
LTA4H, DEGS1, GDI2, FGL2, ASAH1, DEFA1, SIRPB1, CEACAM8, QPCT, SERPINB12, VAPA, CAMP, ACTR1B, P2RX1, HMOX2, HFE, CAP1, LILRB2, ACLY, RAP2B, SERPINA1, LTF, PTAFR, ALDOA, MS4A3,
MANBA, CYBB, DDOST, LAMP2, CKAP4, GSN, CEP290, S100A8, FRMPD3, CYFIP1, RAB24, PGLYRP1, PRTN3, CD58, AOC1, CD44, CCT8, PPIA, CD33, OSTF1, ACP3, DSN1, MVP, CLEC4D, KCNAB2,
GNS, TICAM2, PTPRB, IMPDH1, CALML5, GHDC, IGF2R, TNFAIP6, RAB3A, CFP, QSOX1, PSMD3, GSDMD, DBNL, SLPI, MLEC, SERPINA3, CD59, CDK13, FUCA2, LRRC7, VAT1, RNASET2, FGR, LAMP1,
MAPK14, AP2A2, CD53
